Reduced fecal osmolality
Homo sapiens, Human Phenotype Ontology gene annotations

Abnormally low concentration of feces as assessed by the total number of solute particles per kilogram.

Identifier: HP:0032487
Synonyms: Reduced faecal osmolality
Parent terms: is a Abnormal fecal osmolality

Genes with this phenotype in their diseases (1):
- SLC9A3 (solute carrier family 9 member A3): congenital secretory sodium diarrhea 8 (OMIM:616868, 4/5)
